Pathway: BIOCARTA_P38MAPK_PATHWAY
Species: Homo sapiens
Database: MSigDB C2, Enrichment Map gene sets

Genes (29):
- ATF2 (activating transcription factor 2)
- CDC42 (cell division cycle 42)
- CREB1 (cAMP responsive element binding protein 1)
- DDIT3 (DNA damage inducible transcript 3)
- GRB2 (growth factor receptor bound protein 2)
- HMGN1 (high mobility group nucleosome binding domain 1)
- HRAS (HRas proto-oncogene, GTPase)
- HSPB1 (heat shock protein family B (small) member 1)
- HSPB2 (heat shock protein family B (small) member 2)
- MAP2K4 (mitogen-activated protein kinase kinase 4)
- MAP2K6 (mitogen-activated protein kinase kinase 6)
- MAP3K1 (mitogen-activated protein kinase kinase kinase 1)
- MAP3K5 (mitogen-activated protein kinase kinase kinase 5)
- MAP3K7 (mitogen-activated protein kinase kinase kinase 7)
- MAPK14 (mitogen-activated protein kinase 14)
- MAPKAPK2 (MAPK activated protein kinase 2)
- MAPKAPK5 (MAPK activated protein kinase 5)
- MAX (MYC associated transcriptional regulator X)
- MYC (MYC proto-oncogene, bHLH transcription factor)
- RAC1 (Rac family small GTPase 1)
- RAPGEF2 (Rap guanine nucleotide exchange factor 2)
- RIPK1 (receptor interacting serine/threonine kinase 1)
- RPS6KA5 (ribosomal protein S6 kinase A5)
- SHC1 (SHC adaptor protein 1)
- STAT1 (signal transducer and activator of transcription 1)
- TGFB1 (transforming growth factor beta 1)
- TGFBR1 (transforming growth factor beta receptor 1)
- TRADD (TNFRSF1A associated via death domain)
- TRAF2 (TNF receptor associated factor 2)
